SSW SNPs iModulon
Escherichia coli K-12 MG1655, iModulonDB, dataset precise1k

Function: Unknown
Category: Uncharacterized
Method: independent component analysis of an RNA expression compendium
Expression variance explained: 0.24%

Member genes:
- mbiA (b0012): uncharacterized protein MbiA
- yaaI (b0013): DUF2541 domain-containing protein YaaI [Function unknown]
- ykfI (b0245): CP4-6 prophage; toxin of the YkfI-YafW toxin-antitoxin system [Function unknown]
- yafW (b0246): antitoxin of the YkfI-YafW toxin-antitoxin pair [Function unknown]
- ykfG (b0247): CP4-6 prophage; RadC-like JAB domain-containing protein YkfG [Amino acid transport and metabolism]
- yafX (b0248): CP4-6 prophage; protein YafX [Function unknown]
- ykfF (b0249): CP4-6 prophage; protein YkfF [Function unknown]
- yafZ (b0252): CP4-6 prophage; conserved protein YafZ [Function unknown]
- insF-1 (b0299): IS3 element protein InsF [Replication, recombination and repair]
- yahH (b0322): putative uncharacterized protein YahH
- acrR (b0464): DNA-binding transcriptional repressor AcrR [Transcription]
- insF-3 (b0541): DLP12 prophage; IS3 element protein InsF [Replication, recombination and repair]
- rzpD (b0556): DLP12 prophage; putative prophage endopeptidase RzpD [Function unknown]
- citG (b0613): triphosphoribosyl-dephospho-CoA synthase [Nucleotide transport and metabolism]
- citE (b0616): citrate lyase beta subunit [Carbohydrate transport and metabolism]
- ybeF (b0629): putative LysR-type DNA-binding transcriptional regulator YbeF [Transcription]
- ybgO (b0716): putative fimbrial protein YbgO [Cell motility]
- ssuE (b0937): NADPH-dependent FMN reductase [Function unknown]
- insB-4 (b0988): IS1 protein InsB [Replication, recombination and repair]
- yccM (b0992): putative 4Fe-4S membrane protein [Energy production and conversion]
- yceK (b1050): DUF1375 domain-containing lipoprotein YceK [Function unknown]
- yceQ (b1085): DUF2655 domain-containing protein YceQ [Function unknown]
- ymfJ (b1144): e14 prophage; protein YmfJ
- ymfT (b1146): e14 prophage; putative DNA-binding transcriptional regulator YmfT [Transcription]
- ymfL (b1147): e14 prophage; uncharacterized protein YmfL
- ymfR (b1150): IPR020297 domain-containing protein YmfR
- ychS (b1228): putative uncharacterized protein YchS
- rzpR (b1362): Rac prophage; putative endopeptidase RzpR [Function unknown]
- hslJ (b1379): lipoprotein implicated in Novobiocin resistance [Post-translational modification, protein turnover,and chaperones]
- insI-2 (b1404): IS30 transposase [Replication, recombination and repair]
- yddH (b1462): flavin reductase-like protein YddH [Function unknown]
- yneG (b1523): conserved protein YneG [Function unknown]
- marB (b1532): multiple antibiotic resistance protein [Function unknown]
- pinQ (b1545): Qin prophage; putative site-specific recombinase [Replication, recombination and repair]
- ydfV (b1565): Qin prophage; protein YdfV
- insD-7 (b1578): Qin prophage; putative transposase [Replication, recombination and repair]
- ynfE (b1587): putative selenate reductase YnfE [Energy production and conversion]
- ydjO (b1730): protein YdjO
- ynjI (b1762): DUF1266 domain-containing protein YnjI [Function unknown]
- pphA (b1838): phosphoprotein phosphatase 1 [Signal transduction mechanisms]
- yecT (b1877): protein YecT [Function unknown]
- araG (b1900): arabinose ABC transporter ATP binding subunit [Inorganic ion transport and metabolism]
- intG (b1936): putative defective phage integrase [Replication, recombination and repair]
- yeeT (b2003): CP4-44 prophage; DUF987 domain-containing protein YeeT [Function unknown]
- cbeA (b2004): CP4-44 prophage; cytoskeleton bundling-enhancing antitoxin CbeA [Function unknown]
- cbtA (b2005): CP4-44 prophage; cytoskeleton-binding toxin CbtA [Function unknown]
- insF-5 (b2089): IS3 element protein InsF [Replication, recombination and repair]
- yehW (b2128): glycine betaine ABC transporter membrane subunit YehW [Inorganic ion transport and metabolism]
- arnF (b2258): undecaprenyl-phosphate-alpha-L-Ara4N flippase - ArnF subunit [Inorganic ion transport and metabolism]
- yfeS (b2420): conserved protein YfeS [Function unknown]
- eutB (b2441): ethanolamine ammonia-lyase subunit alpha [Amino acid transport and metabolism]
- yfiM (b2586): protein YfiM [Function unknown]
- yfjU (b2638): CP4-57 prophage; ArsC family protein YfjU [Inorganic ion transport and metabolism]
- yfjX (b2643): CP4-57 prophage; putative antirestriction protein [Function unknown]
- yfjZ (b2645): CP4-57 prophage; putative antitoxin of the YpjF-YfjZ toxin-antitoxin system [Function unknown]
- yqgC (b2940): protein YqgC [Function unknown]
- yqgD (b2941): DUF2684 domain-containing protein YqgD [Function unknown]
- yghE (b2969): putative type II secretion system L-type protein [Intracellular trafficking, secretion, and vesicular transport]
- ttdT (b3063): L-tartrate:succinate antiporter [Inorganic ion transport and metabolism]
- aaeA (b3241): aromatic carboxylic acid efflux pump membrane fusion protein [Defense mechanisms]
- aaeX (b3242): DUF1656 domain-containing protein AaeX [Function unknown]
- gspK (b3332): Type II secretion system protein GspK [Intracellular trafficking, secretion, and vesicular transport]
- gspL (b3333): Type II secretion system protein GspL [Intracellular trafficking, secretion, and vesicular transport]
- gspO (b3335): Type II secretion system prepilin peptidase [Cell motility]
- yhfU (b3378): DUF2620 domain-containing protein YhfU [Function unknown]
- insB-6 (b3445): IS1 protein InsB [Replication, recombination and repair]
- bglF (b3722): beta-glucoside specific PTS enzyme II/BglG kinase/BglG phosphatase [Carbohydrate transport and metabolism]
- yifB (b3765): putative magnesium chelatase YifB [Post-translational modification, protein turnover,and chaperones]
- cyaY (b3807): frataxin CyaY [Inorganic ion transport and metabolism]
- arpA (b4017): regulator of acetyl CoA synthetase [Function unknown]
- phnL (b4096): methylphosphonate degradation complex subunit PhnL [Inorganic ion transport and metabolism]
- yjeJ (b4145): protein YjeJ [Function unknown]
- yjeO (b4158): conserved inner membrane protein YjeO [Function unknown]
- ytfA (b4205): putative transcriptional regulator YtfA [Transcription]
- ytfP (b4222): gamma-glutamylamine cyclotransferase family protein YtfP [Function unknown]
- insD-6 (b4273): KpLE2 phage-like element; IS2 insertion element protein InsB [Replication, recombination and repair]
- yjhF (b4296): KpLE2 phage-like element; putative transporter YjhF [Inorganic ion transport and metabolism]
- sgcQ (b4303): KpLE2 phage-like element; putative nucleoside triphosphatase [Function unknown]
- sgcX (b4305): KpLE2 phage-like element; putative endoglucanase with Zn-dependent exopeptidase domain [Carbohydrate transport and metabolism]
- bglJ (b4366): DNA-binding transcriptional regulator BglJ [Transcription]
- yjjY (b4402): protein YjjY
- hokA (b4455): small toxic polypeptide [Function unknown]
- yeiW (b4502): PF03692 putative metal-chelating domain-containing protein YeiW [Function unknown]
- yafF (b4503): putative uncharacterized protein YafF [Replication, recombination and repair]
- ykfH (b4504): DUF987 domain-containing protein YkfH [Function unknown]
- yohO (b4542): UPF0387 family protein YohO
- topAI (b4566): KpLE2 phage-like element; toxin of the TopAI-YjhQ toxin-antitoxin system, TopA inhibitor [Function unknown]
- yaiT (b4580): putative autotransporter YaiT [Cell wall/membrane/envelope biogenesis]
- ynaM (b4744): Rac prophage; protein YnaM
